HPS3
Homo sapiens, miEAA, NPInter mature

microRNAs (26):
- hsa-miR-4429
- hsa-miR-6504-5p
- hsa-miR-186-3p
- hsa-miR-320d
- hsa-miR-3064-5p
- hsa-miR-488-3p
- hsa-miR-519d-3p
- hsa-miR-320b
- hsa-miR-299-3p
- hsa-miR-19b-1-5p
- hsa-miR-149-3p
- hsa-miR-374b-3p
- hsa-miR-93-3p
- hsa-miR-374a-3p
- hsa-miR-542-3p
- hsa-miR-346
- hsa-miR-214-5p
- hsa-miR-1249-3p
- hsa-miR-320c
- hsa-miR-433-3p
- hsa-miR-106a-3p
- hsa-miR-135b-5p
- hsa-miR-106b-3p
- hsa-miR-21-3p
- hsa-miR-526b-3p
- hsa-miR-20b-3p
